Dorsomedial nucleus of the hypothalamus, posterior part
Mus musculus, Enrichr library Allen Brain Atlas

Set type: genes expressed above or below the brain average in a brain structure
Resource: http://www.brain-map.org/

Up-regulated or higher (301):
Aamp, Aatf, Abat, Abhd8, Adam29, Adamts1, Adcyap1, Adra2a, Agbl2, Agrp, Aida, Aldh4a1, Mak, Anapc4, Ankmy2, Anks6, Hap1, Arhgap27, Arhgap36, Arl10, Asb4, Asl, Aspm, Ate1, Atic,
Atoh1, Atp13a4, Atp2c2, AW554918, Bag2, Baiap3, Blcap, Bsx, Bub3, C11ORF91, C16ORF52, C17ORF74, C17ORF80, C22ORF23, C2ORF68, Calcr, Camsap1, Carmil3, Cartpt, Cbx5, Ccdc15, Ccdc180, Ccdc78, Ccdc82, Ccl24,
Cd8b1, Cd99l2, Cdc7, Cdh2, Cdhr2, Cish, Clec1b, Cnga4, Cnn2, Cnr2, Col22a1, Coq8b, Cpa4, Crb1, Csn2, Cst3, Ctxn2, Cul7, Cybb, CYP2J2, Ddx39a, Ddx39b, Ddx55, Dlec1, Dlk1,
Dlx1, Dmtf1, Dnajc11, Donson, Dph2, Dusp11, Dync2h1, Ece2, Ecel1, Efna5, Epcam, Erg, Erp29, Esr1, Esyt3, Ets2, Fah, Fam161a, Fam193a, Fbxo10, Fezf1, Fgfr3, Fhl1, Fkbp6, Foxb1,
Foxj1, Foxl1, Frat1, Frmpd2, Fscn2, Fxyd6, Fzd5, Gabrq, Gal, Galns, Galr1, Gask1a, Gdpd2, Get1, Ghrhr, Gjd4, Glp1r, Gnai2, Gnb2, Gpc4, Gpld1, Gpr101, Gpr171, Gpr35, Gpr45,
Gpr50, Gpx3, Grik1, Grtp1, Gstz1, Gsx1, Gtf2h2, Gtf2i, Gtf3c2, Ngb, Gzmk, Hand1, Hc, Hcrt, Hdac7, Hdc, Hmgn1, Hpx, Hspa13, Huwe1, Ift81, Ikzf4, Il10rb, Il17f, Il27ra,
Il4ra, Iqcb1, Isl1, Itih3, KIAA1024L, KIF4A, Klhl10, Kmt5c, Krtcap2, Lca5, Lepr, Lfng, LOC728392, Lrrc46, Lsamp, Ltc4s, Ly96, Magel2, Mapk15, Marveld3, Mcfd2, Mesd, Mindy4, Mov10, Mrgpre,
Msrb2, Mtx2, Mycbpap, N4bp1, N4bp2, Naa20, Ndrg2, Nenf, Nipal3, Nipal4, Nkain2, Nlrc4, Nnat, Nol3, Nova1, Nr0b1, Nr5a1, Ntrk2, Odad1, Odad4, Or56a3, Or5ar1, Ormdl3, Pacc1, Pcbp4,
Pcdhgc3, Pcdhgc4, Pcsk1, Pcsk1n, Pdia6, Pdilt, Peg10, Pfdn5, Pgrmc1, Phkb, Pitpnm1, Pkp3, Plagl1, Pmch, Pnma3, Podxl2, Poldip3, Ppm1n, Ppp1r14c, Pkd1, Prmt2, Prpsap2, Psmb4, Psme1, Pusl1,
Qpctl, Rab9b, Rbl1, Rcn1, Rpl3l, Rps12, Rps19, Rs1, RSPH3, Rtl5, S100pbp, Samhd1, Samsn1, Scg2, Scrg1, Sdc2, Senp7, Sgcz, Slamf1, Slc12a4, Slc35e4, Slc37a1, Slc5a3, Smad5, Sox11,
Sox2, Spag16, Spcs2, Spint2, Sptlc3, Srsf2, Ssr1, Stard3nl, Surf4, Syce1, Tac2, Tacr3, Tekt1, Tent5a, Tex22, Tfcp2, Thsd1, Timp1, Tm2d3, Tm4sf20, Tm9sf4, Tmed4, Tmem106c, Tmem176a, Tmem176b,
Tmx1, Tnfrsf19, Tra2b, Trh, Tro, Tspan12, Ttc12, Ttc4, Ttll8, Ucp1, Usp22, Usp29, Vat1, Vim, Vit, Vwa3a, Wdr6, Wsb1, Zdbf2, Zfp580, Zfr, Zmym3, Zmym4, Zmym5, ZNF519,
Zp3

Down-regulated or lower (300):
Gxylt2, Erich1, Fcamr, Aloxe3, Ttc9, Tmem63b, Bag5, Txndc8, Sec14l4, Krt222, Zbtb42, Pon2, Rimkla, Crygc, Rgs7bp, Fcrl1, Lipn, Gcm1, Gcdh, Pofut1, Cby2, Adcy9, Amtn, Rab33b, Il23r,
Tmed6, Aifm1, Aadacl4, Zfp62, Man1c1, Dlgap3, Sgms2, Pkib, Gins3, Zfp804a, Or6k2, Cpap, Klhdc7a, Ankrd12, Prr16, Tmem134, Cercam, Slc75a1, C1qtnf5, Klrd1, Map3k13, Asb10, Vamp5, Pigb, Paqr3,
Adgrg2, Slc25a31, ZNF174, Ppp3cc, Mad2l1, Itgb4, Pals2, Il13, Gorab, KIAA0586, Spry3, Gnat3, Lrrc8e, Mob3c, Adgrf3, Phospho1, Foxi2, Ddx28, Nudt12, KIAA2018, Mrps24, Ptpru, Skp2, Itgb6, Esco2,
Wdr62, Lipf, Prrg4, Epha2, Pin1, Arl6ip4, Rpia, Lsm14b, Tk1, Abcd2, Nxt2, pc, Prkd2, Tmed5, Apob, Hal, Gpr150, Grxcr1, Klk8, C2ORF70, Sgsh, Tas2r138, Aoc3, Cfap70, Hsd11b2,
Lrriq3, Pls1, Myo5c, Fut2, Gstk1, Psmd9, Pxmp4, Acox3, Dph1, Rhou, Ms4a1, Hepacam2, Ckmt2, Exoc2, Recql, Dnai1, Kcnc3, Sytl1, Ush2a, Sack1a, Camk1d, Tprkb, Esf1, ZNF707, Ccdc102a,
Ccdc87, Uba1, Cd53, Dek, Prss35, Ccne1, H2bc7, Diaph1, Pgp, Ttc39b, Cd207, Elp4, C1ORF210, Dbf4, Tdg, Atp2c1, Jmjd4, Mtnr1b, Zwilch, C17ORF67, Dpp7, Wnk4, Abo, Coq3, Fgfbp3,
Stk10, Spata25, Irak1bp1, Mrpl46, A2ml1, Slc6a8, C18ORF8, Poldip2, Zbtb35, Ltb, Bola1, Xylb, Slc37a4, Mllt6, Pard6a, B4galnt3, Hdx, Gphb5, Lrrc39, Mrpl55, Pno1, Cldn23, Kcns2, Myf5, Sgcg,
Spa17, Csf3, Ube2g1, Fgd4, Pcdhb6, ZNF778, Plekho1, Trim54, Gpkow, Tas1r2, Glcci1, Dhx38, Pabpc1l, Fbxl14, Zranb3, C10ORF107, Krt4, Tmprss12, Vwa3b, Polrmt, Ttll11, Prr11, Cfap57, Slc28a1, Sucnr1,
Ndufaf4, Rin3, TAS2R4, Acsm5, Zkscan3, Pacrg, Evpl, Tuft1, Mre11a, Ppil4, Fzd1, Ltbp2, Fsd1l, St3gal6, Ift70b, Ankrd7, Hp, Muc5b, G0s2, Ifnk, Sgk2, Ttc9b, Eif1ax, Gpr155, Ipp,
Ube2w, Zfp212, Abhd6, Mrgprx1, Tmem170, Slc36a3, Lta, Unc50, Fhdc1, Dmp1, Nudt22, Tmem106a, Lrrc8b, Pde6c, Trim60, Crlf1, Fsip1, Vti1a, Lrguk, Rpf1, Pex7, Amdhd1, Scamp2, Depdc1b, Itga9,
Kif9, CCDC169-SOHLH2, Irak4, Ctnna2, Mc2r, Tppp2, Ankmy1, Chit1, Dio1, Ccdc33, Fam78a, Apobec4, Prss58, Opa3, Nox3, Psd4, Klhl6, Cd40lg, Cdk6, Rxfp4, Tbxa2r, Gpr160, Ubqln3, Ankle1, Ttc36,
Lgi2, Plaa, Fcer1a, Plekhg4, Gtsf1l, Cyp2r1, Pfn3, Gpr63, Gpbar1, C16ORF46, Star, Ptcd3, Lpin3, Lipm, Fam3b, Inpp5j, Cyp1a2, Camp, Klhl38, Pkd1l3, Pyroxd1, Tktl2, Tmc2, Dnaaf10, Hs3st3a1
